hypoplastic left heart syndrome
Danio rerio, Alliance of Genome Resources disease annotations

A congenital heart disease characterized by abnormal development of the left-sided structures of the heart.

Identifier: DOID:9955
Synonyms: HLHS; left heart hypoplasia syndrome
Parent terms: is a congenital heart disease; is a syndrome
Evidence codes: IEA electronic annotation; TAS traceable author statement

Associated genes (17):
- gja1a (gap junction protein alpha 1a): implicated via orthology, IEA based on GJA1 (Hsa)
- foxp1b (forkhead box P1b): marker via orthology, IEA based on FOXP1 (Hsa)
- nkx2-5 (NK2 homeobox 5): implicated via orthology, IEA based on NKX2-5 (Hsa), Nkx2-5 (Mmu)
- sap130b (Sin3A associated protein 130b): implicated via orthology, IEA based on Sap130 (Mmu)
- smyhc1 (slow myosin heavy chain 1): implicated via orthology, IEA based on MYH7 (Hsa)
- myh7l (myosin heavy chain 7-like): implicated via orthology, IEA based on MYH7 (Hsa)
- foxp1a (forkhead box P1a): marker via orthology, IEA based on FOXP1 (Hsa)
- gja1b (gap junction protein alpha 1b): implicated via orthology, IEA based on GJA1 (Hsa)
- smyhc2 (slow myosin heavy chain 2): implicated via orthology, IEA based on MYH7 (Hsa)
- smyhc3 (slow myosin heavy chain 3): implicated via orthology, IEA based on MYH7 (Hsa)
- sap130a (Sin3A associated protein 130 a): implicated, TAS (pt32a) PMID:28530678; TAS PMID:28530678 | implicated via orthology, IEA based on Sap130 (Mmu)
- chchd6b (coiled-coil-helix-coiled-coil-helix domain containing 6b): implicated via orthology, IEA based on Chchd3 (Dme)
- chchd6a (coiled-coil-helix-coiled-coil-helix domain containing 6a): implicated via orthology, IEA based on Chchd3 (Dme)
- chchd3b (coiled-coil-helix-coiled-coil-helix domain containing 3b): implicated via orthology, IEA based on Chchd3 (Dme)
- chchd3a (coiled-coil-helix-coiled-coil-helix domain containing 3a): implicated via orthology, IEA based on Chchd3 (Dme)
- rbfox2 (RNA binding fox-1 homolog 2): marker via orthology, IEA based on RBFOX2 (Hsa)
- myh7 (myosin heavy chain 7): implicated via orthology, IEA based on MYH7 (Hsa)
